# CDP-diacylglycerol-glycerol-3-phosphate 3-phosphatidyltransferase activity

Organism: Xenopus tropicalis
Source: Gene Ontology annotations
Aspect: molecular function
Evidence codes: IBA biological aspect of ancestor; IEA electronic annotation

Catalysis of the reaction: sn-glycerol 3-phosphate + CDP-diacylglycerol = 3-(3-sn-phosphatidyl)-sn-glycerol 1-phosphate + CMP + H+.

Genes annotated directly (1):
- pgs1 (phosphatidylglycerophosphate synthase 1): enables, IEA; IBA

Identifier: GO:0008444
Parent terms: is a CDP-alcohol phosphatidyltransferase activity
